# positive regulation of bone development

Organism: Rattus norvegicus
Source: Gene Ontology annotations
Aspect: biological process
Evidence codes: IDA direct assay; ISO sequence orthology

Any process that activates or increases the frequency, rate or extent of bone development.

Genes annotated directly (2):
- Ghrl (ghrelin and obestatin prepropeptide): involved in, IDA PMID:12960077
- Tmem119 (transmembrane protein 119): involved in, ISO

Identifier: GO:1903012
Synonyms: up regulation of bone development; up-regulation of bone development; upregulation of bone development
Parent terms: is a positive regulation of developmental process; is a positive regulation of multicellular organismal process; is a regulation of bone development
Regulates: positively regulates bone development
